# HP_GRANULOMA

Organism: Homo sapiens
Source: MSigDB 2026.2.Hs, Human Phenotype Ontology

Granuloma. A compact, organized collection of mature mononuclear phagocytes, which may be but is not necessarily accompanied by accessory features such as necrosis. [PMID:10908370, PMID:11168676, PMID:937513]

Members (11):
ACP5 CYBB CYBC1 DCLRE1C DNASE2 DOCK2 IRF4 IRF8 NF1 OTULIN PIK3CG

Exact source: HP:0032252
